RBM22 (RNA binding motif protein 22) (part 1 of 6)
Homo sapiens, GTRD 20.06

Method: at least one ChIP-seq meta-cluster of the factor in the promoter, -1000 to +100 bp from the transcription start site

Bound genes (15755):
5S_rRNA, A1BG, A1BG-AS1, A2M, AAAS, AACS, AACSP1, AAGAB, AAK1, AAMDC, AAMP, AANAT, AAR2, AARS1, AARS2, AARSD1, AASDH, AASDHPPT, AATBC, AATF, ABALON, ABAT, ABCA1, ABCA11P, ABCA15P,
ABCA17P, ABCA2, ABCA3, ABCA5, ABCA7, ABCB4, ABCB6, ABCB8, ABCB9, ABCC1, ABCC10, ABCC11, ABCC2, ABCC3, ABCC4, ABCC5, ABCC6, ABCC9, ABCD1, ABCD3, ABCD4, ABCE1, ABCF1, ABCF2, ABCF3,
ABCG5, ABHD1, ABHD10, ABHD11, ABHD12, ABHD13, ABHD14A, ABHD14A-ACY1, ABHD14B, ABHD15, ABHD16A, ABHD16B, ABHD17A, ABHD17B, ABHD18, ABHD2, ABHD3, ABHD4, ABHD5, ABHD8, ABI2, ABI3, ABITRAM, ABL1, ABL2,
ABLIM1, ABLIM2, ABLIM3, ABO, ABR, ABRAXAS1, ABRAXAS2, ABT1, ABTB1, ABTB2, AC000035.1, AC000123.1, AC001226.1, AC002044.1, AC002128.1, AC002128.2, AC002310.2, AC002310.4, AC002347.2, AC002456.1, AC002470.1, AC002472.1, AC002550.1, AC002553.1, AC002553.2,
AC002558.3, AC002563.1, AC003101.2, AC003102.1, AC004156.1, AC004233.3, AC004253.1, AC004263.1, AC004461.2, AC004466.1, AC004477.3, AC004492.1, AC004494.1, AC004528.1, AC004528.2, AC004542.1, AC004584.1, AC004637.1, AC004706.1, AC004771.2, AC004771.3, AC004771.4, AC004803.1, AC004825.2, AC004830.2,
AC004837.2, AC004839.2, AC004854.2, AC004895.1, AC004908.2, AC004918.4, AC004943.1, AC005070.3, AC005089.1, AC005096.1, AC005104.1, AC005224.1, AC005229.4, AC005253.1, AC005256.1, AC005280.1, AC005288.1, AC005306.1, AC005324.5, AC005329.3, AC005332.1, AC005332.4, AC005339.1, AC005342.1, AC005379.1,
AC005381.1, AC005387.2, AC005391.1, AC005480.1, AC005486.1, AC005519.1, AC005523.1, AC005586.2, AC005597.1, AC005606.1, AC005606.2, AC005614.1, AC005674.2, AC005696.1, AC005696.2, AC005726.1, AC005779.2, AC005786.2, AC005920.1, AC005920.2, AC005920.3, AC005944.1, AC006017.1, AC006111.2, AC006116.9,
AC006299.1, AC006435.3, AC006441.3, AC006449.6, AC006483.2, AC006504.7, AC006947.1, AC007014.2, AC007114.2, AC007193.1, AC007216.2, AC007216.3, AC007250.1, AC007283.1, AC007292.3, AC007308.1, AC007314.1, AC007378.1, AC007405.2, AC007448.3, AC007494.2, AC007570.1, AC007608.2, AC007619.1, AC007620.3,
AC007637.1, AC007638.1, AC007656.2, AC007663.4, AC007686.3, AC007787.1, AC007881.3, AC007938.2, AC007950.2, AC008115.1, AC008115.3, AC008264.2, AC008406.3, AC008429.3, AC008438.2, AC008440.3, AC008443.4, AC008569.1, AC008569.2, AC008572.1, AC008622.2, AC008635.1, AC008667.1, AC008667.3, AC008667.4,
AC008686.1, AC008731.1, AC008734.2, AC008735.1, AC008735.2, AC008738.1, AC008738.3, AC008738.7, AC008750.5, AC008760.2, AC008763.1, AC008764.6, AC008825.1, AC008840.1, AC008870.3, AC008875.1, AC008895.1, AC008897.2, AC008897.3, AC008906.1, AC008945.1, AC008966.2, AC008982.2, AC009032.1, AC009034.1,
AC009065.1, AC009065.5, AC009065.7, AC009087.1, AC009088.1, AC009088.2, AC009088.3, AC009093.4, AC009095.1, AC009097.3, AC009097.4, AC009118.2, AC009118.3, AC009119.2, AC009120.2, AC009126.1, AC009133.2, AC009133.4, AC009163.4, AC009163.7, AC009166.1, AC009309.1, AC009403.2, AC009407.1, AC009560.1,
AC009570.1, AC009630.3, AC009720.1, AC009812.1, AC009951.5, AC009961.1, AC009974.1, AC010198.1, AC010205.1, AC010271.2, AC010319.3, AC010325.2, AC010326.3, AC010327.5, AC010333.3, AC010335.1, AC010336.1, AC010336.2, AC010336.3, AC010336.6, AC010422.2, AC010525.1, AC010528.1, AC010531.7, AC010536.2,
AC010542.4, AC010542.5, AC010618.2, AC010654.1, AC010719.1, AC010761.2, AC010761.4, AC010761.5, AC010761.6, AC010834.3, AC010907.2, AC010973.2, AC010976.1, AC010997.2, AC010997.3, AC010997.5, AC011445.2, AC011450.1, AC011461.1, AC011462.2, AC011466.1, AC011468.5, AC011481.1, AC011495.2, AC011495.3,
AC011498.3, AC011498.6, AC011511.3, AC011815.1, AC011912.1, AC011978.2, AC012065.3, AC012065.4, AC012073.1, AC012150.1, AC012170.3, AC012181.1, AC012181.2, AC012184.1, AC012186.2, AC012306.2, AC012313.7, AC012313.9, AC012321.1, AC012358.3, AC012366.1, AC012370.1, AC012442.2, AC012467.2, AC012485.1,
AC012531.1, AC012557.1, AC012615.1, AC012615.2, AC012615.4, AC012615.5, AC012676.3, AC013356.2, AC013394.1, AC013403.2, AC013468.1, AC013472.2, AC013549.3, AC013564.1, AC013565.3, AC013731.1, AC015688.6, AC015795.1, AC015802.1, AC015802.4, AC015802.5, AC015813.1, AC015813.4, AC015849.2, AC015871.4,
AC015912.1, AC015912.3, AC015967.1, AC016027.1, AC016257.1, AC016405.1, AC016586.1, AC016588.1, AC016700.3, AC016735.1, AC016738.1, AC016747.3, AC016773.1, AC016831.1, AC017083.1, AC017083.2, AC017104.3, AC017116.1, AC018445.1, AC018557.2, AC018653.3, AC018690.1, AC018695.4, AC018761.2, AC018761.4,
AC018766.1, AC018878.1, AC018926.1, AC018926.2, AC018926.3, AC019103.1, AC019131.1, AC019131.2, AC019257.2, AC020656.1, AC020656.2, AC020659.2, AC020663.3, AC020765.2, AC020900.1, AC020907.4, AC020910.5, AC020913.1, AC020917.3, AC020922.4, AC020928.2, AC020978.4, AC020978.5, AC020978.6, AC021016.3,
AC021242.3, AC021549.1, AC022001.3, AC022007.1, AC022098.2, AC022098.4, AC022144.1, AC022146.2, AC022154.1, AC022167.1, AC022167.2, AC022201.2, AC022211.3, AC022364.1, AC022400.2, AC022613.2, AC022784.3, AC022916.1, AC023034.1, AC023137.1, AC023347.1, AC023389.1, AC023509.3, AC024060.1, AC024267.6,
AC024361.3, AC024575.1, AC024651.2, AC024884.2, AC024909.1, AC025048.1, AC025175.1, AC025257.1, AC025262.1, AC025283.2, AC025287.2, AC025423.4, AC025430.1, AC025442.1, AC025766.1, AC025857.2, AC026191.1, AC026202.2, AC026202.3, AC026368.1, AC026401.1, AC026401.3, AC026464.2, AC026471.1, AC026471.3,
AC026471.4, AC026691.1, AC026803.1, AC026803.2, AC027031.2, AC027243.1, AC027243.2, AC027290.1, AC027307.1, AC027307.3, AC027373.1, AC027601.3, AC027601.4, AC027644.3, AC027682.2, AC027682.3, AC027682.6, AC027801.4, AC034102.3, AC034102.4, AC034102.6, AC034198.2, AC039056.2, AC040169.3, AC040977.1,
AC044849.1, AC048341.2, AC051619.8, AC053503.5, AC055720.2, AC055811.3, AC063948.1, AC063976.1, AC064801.1, AC064834.1, AC064874.1, AC067750.1, AC067930.1, AC067930.3, AC068014.1, AC068025.1, AC068205.2, AC068385.1, AC068580.1, AC068620.2, AC068724.1, AC068768.1, AC068790.3, AC068831.6, AC068987.2,
AC069120.1, AC069185.1, AC069213.1, AC069234.1, AC069287.2, AC073046.1, AC073263.2, AC073283.2, AC073314.1, AC073389.1, AC073508.3, AC073569.3, AC073655.1, AC073655.2, AC073657.1, AC073842.1, AC073896.4, AC073912.2, AC073957.1, AC074032.1, AC074044.1, AC074050.2, AC074050.3, AC074050.4, AC074099.1,
AC074212.1, AC078846.1, AC078852.1, AC078852.2, AC078883.2, AC078909.1, AC078929.1, AC079305.1, AC079305.3, AC079313.2, AC079336.1, AC079336.4, AC079447.1, AC079790.1, AC079949.1, AC079949.2, AC080013.5, AC083799.1, AC083843.2, AC083880.1, AC083900.1, AC084018.1, AC084018.2, AC084024.3, AC084035.1,
AC084082.1, AC084125.1, AC084824.3, AC084824.5, AC084864.1, AC087164.1, AC087190.1, AC087190.2, AC087190.3, AC087239.1, AC087260.1, AC087276.2, AC087280.2, AC087289.1, AC087289.2, AC087362.2, AC087388.1, AC087392.5, AC087393.2, AC087521.4, AC087620.1, AC087623.2, AC087623.3, AC087752.3, AC087752.4,
AC090116.1, AC090198.1, AC090229.1, AC090360.1, AC090510.2, AC090527.3, AC090607.5, AC090826.2, AC090844.2, AC090912.1, AC090970.1, AC091133.1, AC091133.3, AC091153.2, AC091212.1, AC091271.1, AC091729.2, AC091965.1, AC092069.1, AC092117.1, AC092118.2, AC092119.3, AC092120.1, AC092127.1, AC092143.2,
AC092171.2, AC092295.1, AC092368.3, AC092468.1, AC092567.1, AC092720.1, AC092800.1, AC092807.3, AC092839.2, AC092941.2, AC092944.1, AC092953.2, AC093010.3, AC093249.2, AC093382.1, AC093458.1, AC093503.1, AC093503.2, AC093512.1, AC093620.1, AC093677.2, AC093788.1, AC096536.2, AC096649.1, AC096920.1,
AC096921.2, AC096947.1, AC097382.1, AC097461.1, AC097641.2, AC097724.1, AC098828.2, AC098850.2, AC098934.4, AC099343.2, AC099508.1, AC099811.4, AC099811.5, AC100774.1, AC100778.3, AC100793.2, AC100827.3, AC100830.2, AC100835.1, AC102953.2, AC103724.3, AC103739.1, AC103853.1, AC103853.2, AC103952.1,
AC104116.1, AC104118.1, AC104123.1, AC104129.1, AC104184.1, AC104187.1, AC104472.1, AC104532.2, AC104534.1, AC104564.2, AC104564.3, AC104564.4, AC104662.2, AC104964.2, AC104984.1, AC105020.6, AC105137.2, AC105415.1, AC105935.1, AC106028.2, AC106782.5, AC106820.4, AC106900.1, AC107021.1, AC107081.2,
AC107375.1, AC107926.1, AC108002.1, AC108058.1, AC108134.2, AC108449.2, AC108449.3, AC108488.1, AC108751.4, AC108865.1, AC109460.1, AC109597.2, AC110285.2, AC110285.4, AC110285.5, AC110285.6, AC110769.2, AC110792.2, AC111170.1, AC111170.2, AC112219.2, AC112220.2, AC112496.1, AC112907.1, AC112907.3,
AC113133.1, AC113139.1, AC114271.1, AC114341.1, AC114488.3, AC114730.1, AC114956.1, AC114956.3, AC115618.1, AC115619.1, AC116021.1, AC116025.2, AC116913.1, AC116914.1, AC117394.2, AC118553.1, AC119427.1, AC120024.1, AC120053.1, AC120498.9, AC124057.1, AC124066.1, AC124069.1, AC124283.1, AC124283.3,
AC124798.1, AC124861.1, AC125494.1, AC125611.3, AC126175.2, AC126696.1, AC126763.1, AC126773.6, AC127002.2, AC127024.4, AC127024.5, AC127496.3, AC127496.4, AC127496.6, AC127537.1, AC128709.1, AC128709.3, AC130343.2, AC130895.1, AC131159.2, AC132217.1, AC132872.1, AC132872.3, AC132938.1, AC133528.1,
AC133550.2, AC133550.3, AC133552.5, AC133919.1, AC133919.2, AC134043.2, AC134349.1, AC134682.1, AC134772.1, AC135048.2, AC135048.3, AC135050.5, AC135178.4, AC135507.1, AC136475.5, AC136475.7, AC136624.1, AC137590.1, AC137590.2, AC137630.3, AC137834.2, AC137894.1, AC137932.3, AC138028.3, AC138028.5,
AC138028.6, AC138230.1, AC138811.1, AC138932.2, AC139149.1, AC139493.2, AC139530.1, AC139887.1, AC139887.4, AC141586.3, AC142472.1, AC145207.2, AC145207.6, AC145285.3, AC145285.6, AC147067.1, AC211433.2, AC211476.2, AC231533.1, AC232271.1, AC233992.3, AC242426.2, AC242426.3, AC243585.2, AC244453.2,
AC245014.1, AC245014.3, AC245052.1, AC245140.2, AC245884.1, AC254629.1, AC254633.1, ACAA1, ACAA2, ACACA, ACAD10, ACAD11, ACAD9, ACADM, ACADS, ACADSB, ACADVL, ACAP1, ACAP2, ACAP3, ACAT1, ACAT2, ACBD3, ACBD4, ACBD5,
ACBD7, ACCS, ACD, ACER2, ACER3, ACHE, ACIN1, ACKR2, ACLY, ACO1, ACO2, ACOT13, ACOT7, ACOT8, ACOT9, ACOX1, ACOX2, ACOX3, ACP1, ACP2, ACP5, ACP6, ACSBG2, ACSF2, ACSF3,
ACSL1, ACSL3, ACSL4, ACSL6, ACSM1, ACSS1, ACSS2, ACSS3, ACTA1, ACTB, ACTBP14, ACTG1, ACTG1P25, ACTL6A, ACTL6B, ACTMAP, ACTN1, ACTN1-DT, ACTN3, ACTN4, ACTR1A, ACTR1B, ACTR2, ACTR3, ACTR3C,
ACTR5, ACTR6, ACTR8, ACVR1, ACVR1B, ACVR1C, ACVR2A, ACVR2B, ACVR2B-AS1, ACY1, ACYP1, ACYP2, AD000671.3, ADAM10, ADAM11, ADAM15, ADAM17, ADAM18, ADAM32, ADAM3A, ADAM8, ADAM9, ADAMTS14, ADAMTS3, ADAMTSL4,
ADAMTSL4-AS2, ADAMTSL5, ADAP1, ADAP2, ADAR, ADARB1, ADAT1, ADAT2, ADAT3, ADCK2, ADCY10, ADCY10P1, ADCY3, ADCY4, ADCY7, ADD1, ADD2, ADD3, ADD3-AS1, ADGB, ADGB-DT, ADGRA2, ADGRA3, ADGRB2, ADGRB3,
ADGRD1, ADGRE2, ADGRE5, ADGRF3, ADGRG1, ADGRG3, ADGRG6, ADGRL1, ADGRL1-AS1, ADGRL2, ADGRV1, ADH4, ADH5, ADHFE1, ADI1, ADIPOR2, ADISSP, ADK, ADM, ADM5, ADNP, ADNP-AS1, ADNP2, ADO, ADORA2A,
ADPGK, ADPRH, ADPRHL1, ADPRM, ADPRS, ADRA2B, ADRM1, ADSL, ADSS1, ADSS2, AEBP1, AEBP2, AEN, AF111167.1, AF127577.1, AF129408.1, AF131216.4, AF213884.3, AFDN, AFF1, AFF4, AFF4-DT, AFG1L, AFG2A, AFG3L1P,
AFG3L2, AFMID, AFP, AFTPH, AGA, AGAP1, AGAP3, AGAP5, AGBL2, AGBL3, AGBL5, AGBL5-AS1, AGER, AGFG1, AGGF1, AGK, AGK-DT, AGL, AGMAT, AGO1, AGO2, AGO3, AGO4, AGPAT1, AGPAT2,
AGPAT3, AGPAT4, AGPAT5, AGPS, AGPS-DT, AGRN, AGTRAP, AGXT, AHCTF1, AHCY, AHCYL1, AHDC1, AHI1, AHI1-DT, AHNAK, AHNAK2, AHR, AHSA1, AHSA2P, AIDA, AIF1L, AIFM1, AIFM2, AIFM3, AIG1,
AIMP1, AIMP2, AIP, AIRIM, AJ003147.1, AJM1, AJUBA, AK1, AK2, AK3, AK4, AK6, AK7, AK9, AKAP1, AKAP1-DT, AKAP10, AKAP11, AKAP13, AKAP17A, AKAP19, AKAP7, AKAP8, AKAP8L, AKAP9,
AKIP1, AKIRIN1, AKIRIN2, AKNA, AKR1A1, AKR1B10, AKR1C1, AKR1D1, AKR1E2, AKR7A2, AKT1, AKT1S1, AKT2, AKTIP, AL008635.1, AL008636.1, AL008718.2, AL008721.2, AL020996.1, AL020996.3, AL020997.2, AL021578.1, AL021707.1, AL021707.3, AL021707.5,
AL021707.6, AL021707.7, AL021878.2, AL022313.2, AL022328.1, AL023803.2, AL023803.3, AL023806.1, AL023881.1, AL024474.2, AL031186.1, AL031281.2, AL031289.1, AL031428.1, AL031432.3, AL031593.1, AL031600.3, AL031665.2, AL031667.3, AL031668.1, AL031670.1, AL031705.1, AL031775.1, AL031775.2, AL031848.1,
AL031848.2, AL031963.1, AL033384.1, AL033528.2, AL034428.1, AL034548.1, AL035420.3, AL035458.2, AL049597.2, AL049780.2, AL049796.1, AL049840.3, AL049840.4, AL049840.5, AL049840.6, AL050320.1, AL050343.2, AL050343.3, AL050403.2, AL078581.4, AL078587.1, AL080276.2, AL080317.1, AL109614.1, AL109811.1,
AL109811.2, AL109811.4, AL109923.1, AL109945.1, AL110504.1, AL117332.1, AL117335.1, AL117379.1, AL118505.1, AL121759.1, AL121761.1, AL121772.2, AL121845.4, AL121894.2, AL121906.1, AL121906.2, AL121944.1, AL121987.1, AL121992.2, AL122035.1, AL132712.1, AL132857.1, AL132989.1, AL133215.1, AL133230.1,
AL133243.2, AL133343.1, AL133396.2, AL133453.1, AL135905.1, AL135960.1, AL136115.2, AL136131.3, AL136172.1, AL136295.6, AL136295.7, AL136301.1, AL136309.4, AL136531.1, AL137003.2, AL137009.1, AL137027.1, AL137060.3, AL137127.1, AL137779.1, AL137784.2, AL137798.1, AL137802.2, AL137856.1, AL138478.1,
AL138762.1, AL138831.1, AL138831.2, AL138963.4, AL138966.2, AL138995.1, AL139035.1, AL139130.1, AL139230.1, AL139246.5, AL139286.2, AL139287.1, AL139288.1, AL139317.3, AL139349.1, AL139424.1, AL139807.1, AL157871.2, AL157871.5, AL157904.1, AL157938.2, AL158055.1, AL158071.5, AL158147.1, AL158151.3,
AL158152.2, AL158832.1, AL158834.1, AL158834.2, AL158835.2, AL160291.1, AL160313.1, AL160408.2, AL161668.4, AL161669.3, AL161729.1, AL161729.2, AL161772.1, AL161785.3, AL161909.2, AL161937.1, AL162258.2, AL162274.1, AL162274.2, AL162311.3, AL162430.2, AL162497.1, AL162742.1, AL353689.2, AL353708.1,
AL353708.3, AL353771.1, AL353801.3, AL353803.4, AL354707.1, AL354726.1, AL354813.1, AL354836.1, AL354861.3, AL354892.1, AL354919.2, AL354956.1, AL354979.1, AL355001.2, AL355075.4, AL355297.3, AL355310.1, AL355312.2, AL355336.1, AL355483.3, AL355802.3, AL355803.1, AL355816.2, AL356299.2, AL356309.1,
AL356441.1, AL356481.3, AL356488.2, AL357033.3, AL357078.1, AL357314.1, AL358072.1, AL358115.1, AL358472.4, AL358473.1, AL358613.2, AL358781.1, AL358790.1, AL358933.1, AL359091.5, AL359182.1, AL359397.1, AL359851.1, AL359878.1, AL360012.1, AL360091.1, AL360270.3, AL365205.3, AL365330.1, AL365356.1,
AL365436.2, AL390066.1, AL390208.1, AL390774.2, AL390816.2, AL391069.3, AL391095.1, AL391095.3, AL391262.1, AL391497.1, AL391834.1, AL391834.2, AL391863.1, AL391863.2, AL391988.1, AL392046.1, AL442071.1, AL442125.1, AL442125.2, AL442128.2, AL445223.1, AL445248.1, AL445309.1, AL445490.1, AL445645.1,
AL445685.1, AL449266.1, AL450267.1, AL450306.1, AL451085.1, AL512288.1, AL512408.1, AL512598.1, AL512656.1, AL512791.1, AL513190.1, AL513211.1, AL513218.1, AL513320.1, AL513327.3, AL583722.2, AL589990.1, AL590133.1, AL590235.1, AL590714.1, AL590787.1, AL590822.1, AL591845.1, AL591848.3, AL591895.1,
AL592071.1, AL592114.3, AL592146.1, AL592166.1, AL592211.1, AL592295.4, AL592301.1, AL592494.2, AL596094.1, AL596202.1, AL596325.2, AL604028.1, AL606534.1, AL606534.2, AL606760.2, AL627171.1, AL645608.5, AL645608.8, AL645939.4, AL645941.1, AL645941.3, AL662797.1, AL662844.4, AL663074.1, AL671710.1,
AL691403.2, AL691432.2, AL731566.2, AL731577.1, AL731577.2, AL732314.6, AL807752.3, AL807752.5, AL928654.2, ALAD, ALAS1, ALB, ALDH16A1, ALDH18A1, ALDH1A1, ALDH1A2, ALDH1A3-AS1, ALDH1L1, ALDH1L1-AS2, ALDH1L2, ALDH2, ALDH3A2, ALDH4A1, ALDH5A1, ALDH6A1,
ALDH9A1, ALDOA, ALDOC, ALG1, ALG10, ALG10B, ALG11, ALG12, ALG13, ALG2, ALG3, ALG5, ALG6, ALG8, ALG9, ALKBH2, ALKBH3, ALKBH4, ALKBH5, ALKBH7, ALKBH8, ALMS1, ALOX12, ALOX12B, ALOX5,
ALOXE3, ALS2, ALX4, ALYREF, AMACR, AMBRA1, AMD1, AMDHD1, AMDHD2, AMFR, AMH, AMHR2, AMIGO1, AMIGO2, AMIGO3, AMMECR1, AMMECR1L, AMN, AMN1, AMN1-AS1, AMPD2, AMPD3, AMT, AMZ2, AMZ2P1,
ANAPC1, ANAPC10, ANAPC11, ANAPC13, ANAPC16, ANAPC2, ANAPC4, ANAPC5, ANAPC7, ANG, ANGEL1, ANGEL2, ANGPT1, ANGPTL1, ANGPTL4, ANGPTL6, ANGPTL8, ANK1, ANKAR, ANKEF1, ANKFY1, ANKH, ANKHD1, ANKHD1-DT, ANKIB1,
ANKLE1, ANKLE2, ANKMY1, ANKMY2, ANKRA2, ANKRD10, ANKRD11, ANKRD11-AS2, ANKRD11-DT, ANKRD12, ANKRD13A, ANKRD13B, ANKRD13C, ANKRD13C-DT, ANKRD13D, ANKRD16, ANKRD17, ANKRD17-DT, ANKRD18B, ANKRD2, ANKRD23, ANKRD24, ANKRD27, ANKRD28, ANKRD31,
ANKRD34B, ANKRD36, ANKRD36B, ANKRD37, ANKRD39, ANKRD40, ANKRD42, ANKRD42-DT, ANKRD45, ANKRD46, ANKRD50, ANKRD52, ANKRD53, ANKRD54, ANKRD65, ANKRD9, ANKS3, ANKS6, ANKZF1, ANLN, ANO10, ANO3, ANO6, ANO7, ANO8,
ANO9, ANP32A, ANP32B, ANP32BP1, ANP32E, ANPEP, ANTKMT, ANTXR2, ANXA11, ANXA2, ANXA2R, ANXA2R-AS1, ANXA4, ANXA5, ANXA6, ANXA7, ANXA8L1, ANXA9, AOC2, AOPEP, AP000254.2, AP000347.2, AP000350.5, AP000547.3, AP000553.2,
AP000553.3, AP000640.1, AP000692.2, AP000757.2, AP000763.4, AP000769.2, AP000781.1, AP000808.1, AP000879.1, AP000892.1, AP000919.4, AP000936.1, AP001020.1, AP001020.2, AP001020.3, AP001033.2, AP001062.2, AP001107.2, AP001107.3, AP001107.4, AP001107.5, AP001157.1, AP001160.2, AP001160.3, AP001178.1,
AP001267.1, AP001267.2, AP001269.4, AP001350.1, AP001363.2, AP001412.1, AP001429.1, AP001432.1, AP001437.1, AP001453.1, AP001469.2, AP001486.2, AP001496.2, AP001505.1, AP001619.1, AP001628.1, AP001972.2, AP002336.1, AP002340.1, AP002433.1, AP002478.2, AP002807.1, AP002893.1, AP002907.1, AP002993.1,
AP003031.1, AP003068.1, AP003068.3, AP003086.2, AP003096.1, AP003396.3, AP003419.2, AP003419.3, AP003680.1, AP003717.1, AP003900.1, AP004609.3, AP005329.3, AP005899.1, AP006248.4, AP006545.1, AP006621.1, AP006621.4, AP006623.1, AP1AR, AP1B1, AP1G1, AP1G2, AP1G2-AS1, AP1M1,
AP1S1, AP1S2, AP2A1, AP2A2, AP2B1, AP2M1, AP2S1, AP3B1, AP3D1, AP3M1, AP3M2, AP3S1, AP3S2, AP4B1, AP4E1, AP4M1, AP4S1, AP5B1, AP5M1, AP5S1, AP5Z1, APAF1, APBA2, APBA3, APBB2,
APBB3, APC, APC2, APEH, APEX1, APH1A, APH1B, API5, APIP, APLF, APLN, APLP1, APLP2, APMAP, APOA5, APOB, APOBEC3G, APOC1, APOC3, APOE, APOH, APOLD1, APOM, APOO, APP,
APPBP2, APPL1, APPL2, APRG1, APRT, APTR, APTX, AQP11, AQP3, AQR, ARAF, ARAP1, ARB2A, ARCN1, AREG, AREL1, ARF1, ARF3, ARF4, ARF5, ARF6, ARFGAP1, ARFGAP2, ARFGAP3, ARFGEF1,
ARFGEF1-DT, ARFGEF2, ARFIP1, ARFIP2, ARFRP1, ARG1, ARG2, ARGLU1, ARHGAP1, ARHGAP11B-DT, ARHGAP12, ARHGAP17, ARHGAP18, ARHGAP20, ARHGAP21, ARHGAP22, ARHGAP25, ARHGAP26, ARHGAP27, ARHGAP31-AS1, ARHGAP33, ARHGAP35, ARHGAP39, ARHGAP4, ARHGAP40,
ARHGAP45, ARHGAP5, ARHGAP6, ARHGDIA, ARHGDIG, ARHGEF1, ARHGEF10, ARHGEF10L, ARHGEF11, ARHGEF12, ARHGEF16, ARHGEF17, ARHGEF19, ARHGEF2, ARHGEF2-AS1, ARHGEF2-AS2, ARHGEF25, ARHGEF26, ARHGEF26-AS1, ARHGEF28, ARHGEF3, ARHGEF37, ARHGEF39, ARHGEF40, ARHGEF6,
ARHGEF7, ARID1A, ARID1B, ARID2, ARID3A, ARID3B, ARID4A, ARID4B, ARID5A, ARIH1, ARIH2, ARK2N, ARL1, ARL13B, ARL14EP, ARL15, ARL16, ARL2, ARL2-SNX15, ARL2BP, ARL3, ARL4A, ARL4D, ARL5A, ARL5AP3,
ARL5B, ARL6, ARL6IP1, ARL6IP4, ARL6IP6, ARL8A, ARL8B, ARMC1, ARMC10, ARMC2, ARMC3, ARMC5, ARMC6, ARMC7, ARMC9, ARMCX4, ARMCX5, ARMCX5-GPRASP2, ARMH1, ARMH3, ARMH4, ARNT, ARPC1A, ARPC1B, ARPC2,
ARPC3, ARPC4, ARPC4-TTLL3, ARPC5, ARPC5L, ARPIN, ARPIN-AP3S2, ARPP19, ARRB1, ARRB2, ARRDC1, ARRDC1-AS1, ARRDC2, ARRDC3, ARRDC3-AS1, ARRDC4, ARSA, ARSD, ARSG, ARSK, ART5, ARTN, ARV1, ARVCF, AS3MT,
ASAH1, ASAP2, ASAP3, ASB1, ASB15, ASB16-AS1, ASB7, ASCC1, ASCC2, ASCC3, ASF1B, ASGR1, ASGR2, ASH1L, ASH2L, ASIC1, ASIC3, ASIC4, ASIP, ASL, ASNS, ASNSD1, ASPDH, ASPH, ASPHD1,
ASPSCR1, ASRGL1, ASS1, ASTE1, ASTILCS, ASTN2, ASXL1, ASXL2, ASZ1, ATAD2, ATAD2B, ATAD3A, ATAD3B, ATAD5, ATAT1, ATE1, ATF1, ATF2, ATF3, ATF4, ATF5, ATF7, ATF7-NPFF, ATF7IP, ATF7IP2,
ATG10, ATG101, ATG12, ATG13, ATG16L1, ATG16L2, ATG2A, ATG3, ATG4B, ATG4C, ATG4D, ATG5, ATG7, ATG9A, ATG9B, ATIC, ATL1, ATL2, ATL3, ATM, ATMIN, ATN1, ATOSA, ATOSB, ATOX1,
ATP11A, ATP11A-AS1, ATP11B, ATP11C, ATP13A1, ATP13A3, ATP13A4, ATP1A1, ATP1A1-AS1, ATP1B1, ATP1B3, ATP23, ATP2A1, ATP2A1-AS1, ATP2A2, ATP2A3, ATP2B1, ATP2B4, ATP2C1, ATP4A, ATP5F1A, ATP5F1B, ATP5F1D, ATP5F1E, ATP5IF1,
ATP5MC1, ATP5MC2, ATP5ME, ATP5MF, ATP5MF-PTCD1, ATP5MFP1, ATP5MFP7, ATP5MG, ATP5MJ, ATP5MK, ATP5PB, ATP5PD, ATP5PF, ATP5PO, ATP6AP1, ATP6AP1-DT, ATP6V0A1, ATP6V0A2, ATP6V0B, ATP6V0C, ATP6V0D1, ATP6V0D1-DT, ATP6V0E1P1, ATP6V0E2, ATP6V0E2-AS1,
ATP6V1A, ATP6V1B1-AS1, ATP6V1B2, ATP6V1C1, ATP6V1C2, ATP6V1D, ATP6V1E1, ATP6V1E2, ATP6V1F, ATP6V1G1, ATP6V1G2, ATP6V1G2-DDX39B, ATP6V1H, ATP7B, ATP8B1-AS1, ATP8B2, ATP8B3, ATP8B5P, ATP9B, ATPSCKMT, ATR, ATRAID, ATRN, ATRX, ATXN1,
ATXN10, ATXN1L, ATXN2, ATXN2-AS, ATXN2L, ATXN7, ATXN7L1, ATXN7L2, ATXN7L3, ATXN7L3-AS1, ATXN7L3B, AUH, AUNIP, AUP1, AURKA, AURKAIP1, AURKB, AVIL, AVL9, AVPI1, AVPR2, AXDND1, AXIN1, AXIN2, AXL,
AZI2, AZIN1, AZIN2, AZU1, B2M, B3GALNT2, B3GALT1, B3GALT4, B3GALT6, B3GALT9, B3GAT3, B3GLCT, B3GNT2, B3GNT3, B3GNT4, B3GNT5, B3GNT8, B3GNT9, B4GALNT1, B4GALNT4, B4GALT1, B4GALT1-AS1, B4GALT2, B4GALT3, B4GALT4,
B4GALT5, B4GALT7, B4GAT1, B4GAT1-DT, B9D1, B9D2, BABAM1, BABAM2, BACC1, BACE1, BAD, BAG2, BAG3, BAG4, BAG6, BAHCC1, BAHD1, BAIAP2, BAIAP2-DT, BAIAP2L1, BAIAP2L2, BAIAP3, BAK1, BANF1, BANP,
BAP1, BARD1, BARHL1, BATF3, BAX, BAZ1A, BAZ1A-AS1, BAZ1B, BAZ2A, BAZ2B, BAZ2B-AS1, BBC3, BBIP1, BBIP1P1, BBLN, BBOF1, BBS1, BBS10, BBS12, BBS2, BBS4, BBS5, BBS9, BBX, BCAM,
BCAN, BCAN-AS2, BCAP29, BCAP31, BCAR1, BCAR3, BCAS3, BCAS4, BCAT1, BCAT2, BCCIP, BCDIN3D-AS1, BCKDHA, BCKDHB, BCKDK, BCL10, BCL2L1, BCL2L11, BCL2L12, BCL2L13, BCL2L2, BCL2L2-PABPN1, BCL3, BCL6, BCL6B,
BCL7A, BCL7B, BCL7C, BCL9, BCL9L, BCLAF1, BCOR, BCORL1, BCR, BCRP2, BCRP8, BCS1L, BDNF-AS, BDP1, BECN1, BEND3, BEST1, BET1, BET1L, BEX2, BFAR, BFSP1, BGLAP, BHLHA15, BHLHE40,
BHLHE40-AS1, BHLHE41, BICD2, BICDL1, BICRA, BICRAL, BIN1, BIN3, BIRC2, BIRC3, BIRC5, BIRC6, BIRC6-AS2, BIVM, BKGD, BLCAP, BLM, BLOC1S1, BLOC1S2, BLOC1S3, BLOC1S5, BLOC1S5-TXNDC5, BLOC1S6, BLTP2, BLTP3A,
BLTP3B, BLTP3B-DT, BLVRA, BLVRBP1, BLZF1, BMAL2, BMERB1, BMF, BMI1, BMP1, BMP2K, BMP2K-DT, BMP4, BMP6, BMS1, BMS1P1, BMS1P4, BMS1P4-AGAP5, BNIP1, BNIP2, BNIP3, BNIP3L, BNIP3P45, BOD1, BOD1L1,
BOLA1, BOLA2P2, BOLA3, BOLA3-DT, BOP1, BORA, BORCS5, BORCS7, BORCS8, BPGM, BPHL, BPNT2, BPTF, BRAF, BRAP, BRAT1, BRCA1, BRCA2, BRCC3P1, BRD1, BRD10, BRD2, BRD3, BRD3OS, BRD4,
BRD7, BRD8, BRD9, BRF1, BRF2, BRI3, BRICD5, BRIP1, BRIX1, BRK1, BRME1, BRMS1, BRMS1L, BROX, BRPF1, BRPF3, BRSK1, BRWD1, BRWD1P3, BRWD3, BSCL2, BSDC1, BSG, BSN, BSN-DT,
BTAF1, BTBD1, BTBD16, BTBD19, BTBD2, BTBD3, BTBD3-AS1, BTBD6, BTD, BTF3, BTF3L4, BTG1, BTG2, BTG2-DT, BTG3, BTK, BTN2A3P, BTNL12P, BTNL9, BTRC, BUB1, BUB3, BUD13, BUD13-DT, BUD23,
BUD31, BX284668.6, BX323046.1, BX539320.1, BYSL, BZW1, BZW1-AS1, BZW2, C10orf143, C10orf53, C10orf88, C10orf88B, C10orf95-AS1, C11orf24, C11orf52, C11orf58, C11orf68, C11orf71, C11orf91, C11orf96, C11orf97, C11orf98, C12orf43, C12orf57, C12orf60,
C12orf76, C13orf46, C14orf119, C14orf39, C14orf93, C15orf40, C15orf61, C15orf62, C16orf46, C16orf86, C16orf95, C16orf95-DT, C17orf100, C17orf107, C17orf58, C17orf75, C18orf32, C18orf54, C19orf12, C19orf25, C19orf33, C19orf38, C19orf44, C19orf47, C19orf48P,
C19orf53, C19orf67, C19orf73, C19orf81, C1D, C1GALT1, C1GALT1C1, C1GALT1C1L, C1orf105, C1orf122, C1orf159, C1orf167, C1orf174, C1orf198, C1orf21, C1orf21-DT, C1orf216, C1orf220, C1orf35, C1orf50, C1orf52, C1orf53, C1orf56, C1QBP, C1QL4,
C1QTNF1, C1QTNF12, C1QTNF6, C1R, C1RL, C2, C20orf144, C20orf204, C20orf96, C21orf58, C21orf91, C22orf15, C22orf23, C22orf39, C22orf46P, C2CD2L, C2CD3, C2CD5, C2orf15, C2orf42, C2orf68, C2orf76, C2orf92, C3, C3orf18,
C3orf38, C3orf62, C3orf80, C4A, C4orf33, C4orf36, C4orf46, C5AR1, C5orf15, C5orf22, C5orf24, C5orf34, C5orf63, C6orf120, C6orf136, C6orf141, C6orf47, C6orf52, C6orf62, C7orf25, C7orf57, C8G, C8orf33, C8orf44, C8orf58,
C8orf76, C8orf82, C8orf88, C9, C9orf153, C9orf163, C9orf43, C9orf85, CA11, CA13, CA15P1, CA5A, CA5B, CA5BP1, CA8, CAAP1, CAB39, CAB39L, CABCOCO1, CABIN1, CABLES1, CABLES2, CABYR, CACHD1, CACNA1F,
CACNA2D4, CACNB1, CACNB3, CACNG2, CACTIN, CACTIN-AS1, CACUL1, CACYBP, CAD, CADM1, CADM4, CADPS2, CAGE1, CALB1, CALCOCO2, CALD1, CALHM2, CALM1, CALM2, CALM3, CALML4, CALR, CALR3, CALU, CAMK1,
CAMK2A, CAMK2D, CAMK2G, CAMK2N1, CAMK2N2, CAMKK1, CAMKK2, CAMKMT, CAMKV, CAMLG, CAMSAP1, CAMSAP2, CAMSAP3, CAMTA1, CAMTA2, CAND1, CAND2, CANT1, CANX, CAP1, CAPG, CAPN1, CAPN1-AS1, CAPN10, CAPN12,
CAPN14, CAPN15, CAPN2, CAPN7, CAPNS1, CAPRIN1, CAPRIN2, CAPS, CAPS2, CAPZA1, CAPZA2, CAPZB, CARD10, CARD19, CARD8, CARD9, CARF, CARHSP1, CARMIL1, CARMIL2, CARNMT1, CARS1, CARS1-AS1, CARS2, CASC2
